positive regulation of dense core granule biogenesis
Bos taurus, Gene Ontology annotations

Any process that activates or increases the frequency, rate or extent of dense core granule biogenesis.

Identifier: GO:2000707
Parent terms: is a positive regulation of cellular component biogenesis; is a regulation of dense core granule biogenesis
Regulates: positively regulates dense core granule biogenesis
Aspect: biological process
Evidence codes: IEA electronic annotation; ISS sequence or structural similarity

Genes annotated directly (2):
- CHGA (chromogranin A): involved in, IEA; ISS
- PRKCA (protein kinase C alpha): involved in, ISS
